# Pyromania

Organism: Homo sapiens
Source: Harmonizome dataset DISEASES Text-mining Gene-Disease Association Evidence Scores 2025
Set type: disease
Association: gene-disease associations from automated text-mining of biomedical literature
Measurement: association by text-mining

An impulse control disorder that involves the uncontrollable impulse to repeatedly set fires with no obvious motive. (Human Disease Ontology, DOID_12402)

Genes (34):
- CHRFAM7A (CHRNA7 (exons 5-10) and FAM7A (exons A-E) fusion)
- GNPTAB (N-acetylglucosamine-1-phosphate transferase subunits alpha and beta)
- ANKK1 (ankyrin repeat and kinase domain containing 1)
- SLC6A4 (solute carrier family 6 member 4)
- MAOA (monoamine oxidase A)
- FBXO7 (F-box protein 7)
- DRD2 (dopamine receptor D2)
- SLC6A2 (solute carrier family 6 member 2)
- KCNG2 (potassium voltage-gated channel modifier subfamily G member 2)
- SCOC (short coiled-coil protein)
- MTMR10 (myotubularin related protein 10)
- COMT (catechol-O-methyltransferase)
- HTR1A (5-hydroxytryptamine receptor 1A)
- ARHGAP11B (Rho GTPase activating protein 11B)
- NSMCE3 (NSE3 component of SMC5/6 complex)
- FAN1 (FANCD2 and FANCI associated nuclease 1)
- MAOB (monoamine oxidase B)
- CHRNA4 (cholinergic receptor nicotinic alpha 4 subunit)
- KNSTRN (kinetochore localized astrin (SPAG5) binding protein)
- OTUD7A (OTU deubiquitinase 7A)
- KCNT2 (potassium sodium-activated channel subfamily T member 2)
- REG1B (regenerating family member 1 beta)
- FAM53B (family with sequence similarity 53 member B)
- DNAJC13 (DnaJ heat shock protein family (Hsp40) member C13)
- ARFIP2 (ARF interacting protein 2)
- HTR2A (5-hydroxytryptamine receptor 2A)
- CHRNA2 (cholinergic receptor nicotinic alpha 2 subunit)
- SLC6A3 (solute carrier family 6 member 3)
- CRIM1 (cysteine rich transmembrane BMP regulator 1)
- NOS1 (nitric oxide synthase 1)
- HTR1B (5-hydroxytryptamine receptor 1B)
- DBH (dopamine beta-hydroxylase)
- APBA2 (amyloid beta precursor protein binding family A member 2)
- GATA4 (GATA binding protein 4)
